Organism: Homo sapiens
Source: GeneSigDB
Tissue: Kidney
Study organism: Human
Platform: Custom cDNA Array
Source paper: PMID 15531917, Table21

Genes (25):
STAT4, KIF2C, CDCA3, TACC1, IFI16, CDK1, NSD2, CENPA, HAT1, RFC4, MKI67, CASP10, NCAPH, RFC3, TTK, HTT, PCGF3, KPNB1, CENPF, NUSAP1, G3BP2, RBBP6, CCNA1, KPNA2, RAD54L

Signature: Kidney_Li05_28genes
Table 2. Examples of the 97 cDNA clones distinguishing anaplastic tumors and FH tumors * Welch t-test P-values (two-sided). a Genes in bold are discussed in text. b Changes between anaplastic tumors and FH tumors=(anaplastic/FH-1)  100%
